# showing

Organism: Homo sapiens
Source: Harmonizome dataset GeneRIF Biological Term Annotations
Set type: biological term
Association: gene-biological term associations from literature-supported statements describing functions of genes
Measurement: association by literature curation

Genes (516):
ABCA4, ABCB1, ABCC1, ABCC6, ABCG2, ACE, ADAM33, ADAMTS9, ADM, AFP, AGER, AGT, AGXT, AHI1, AHR, AIM2, AIMP1, AKAP12, AKAP13, AKAP5, AKT1, AKT2, ALB, ALG2, ALK,
ANG, ANGPT2, ANKH, APC, APEX1, APOA5, APP, AQP4, AQP5, AR, ARMS2, ASPM, ATF4, ATM, ATXN7, AURKA, B4GALNT2, BAALC, BAX, BCL2, BCL2L1, BCL6, BDNF, BEST1, BID,
BIN1, BRAF, BRCA1, BTG2, BTRC, BUB3, C1QBP, C3, CACNA1A, CALB2, CAPN10, CASP3, CASP6, CASP8, CAV1, CBS, CCKBR, CCL2, CCL20, CCND1, CCND3, CD177, CD209, CD24, CD274,
CD34, CD36, CD38, CD5, CD55, CDC50A, CDH13, CDK1, CDK5, CDK5R1, CDKN1A, CDKN2A, CDKN2B-AS1, CDSN, CEACAM1, CEBPB, CERS2, CERS6, CETP, CFH, CFI, CFLAR, CHEK1, CHRFAM7A, CHRNA4,
CHRNA7, CIZ1, CLCN2, CLDN1, CLDN23, CLTRN, COL1A1, COL23A1, COL2A1, COL7A1, COMT, CPB2, CPT1B, CREB3L2, CRIM1, CSH1, CSNK1D, CSNK1E, CSRP3, CTAG1B, CTNNA3, CTNNB1, CXCL12, CXCL13, CXCL2,
CXCL8, CXCR4, CYP17A1, CYP2B6, CYP2C8, CYP3A4, DAXX, DDX4, DEFB126, DHCR24, DHCR7, DISC1, DLL1, DMPK, DNMT3B, DRD2, DRD4, DRD5, DYRK1A, EDN3, EFHC1, EGFR, EGR1, EIF3F, EPHA2,
EPHB4, EPHX1, ERBB2, ERBB3, ERG, ESR1, F3, F8, F9, FABP7, FAS, FASA, FASLG, FBN1, FCGR2A, FCGR3A, FFAR3, FGF23, FGFR1, FGFR3, FHIT, FIP1L1, FKTN, FLCN, FMR1,
FN1, FOXP1, FOXP2, FOXP3, FTL, FXN, GAA, GDNF, GHRL, GLA, GLUD1, GM2A, GNAS, GNRHR, GORASP1, GP1BA, GPR42, GSTM1, GSTP1, GSTT1, GTF2F1, HBA1, HBA2, HECW1, HES1,
HES5, HFE, HIF1A, HIKESHI, HK2, HLA-DRB1, HLA-E, HMGB1, HMOX1, HNF4A, HORMAD1, HOXA1, HOXA9, HPX, HTR1B, HYAL1, ICAM1, IDH1, IFNK, IGF1, IGF1R, IGF2, IGF2R, IGFBP2, IGFBP5,
IGH, IGK, IKZF1, IL12B, IL18, IL1A, IL1B, IL2, IL23A, IL2RA, IL6, INF2, INPP5D, IRF1, IRF4, IRF6, ISM2, ITGAV, ITGB1, ITIH1, JAK2, KCNAB1, KCNH2, KCNJ11, KCNJ5,
KCNMA1, KDR, KIAA1549, KISS1, KIT, KLF4, KMT2D, KRAS, KRT19, KRT9, LBP, LCN2, LCP2, LDLR, LEP, LIF, LIG3, LORICRIN, LPL, LRIG2, LRRK2, MAD2L1, MAF, MAOA, MAP1LC3A,
MAP2, MAP3K8, MAPK1, MAPK3, MAPT, MC4R, MDM2, ME2, MECP2, MGMT, MIR155, MIR192, MIR214, MIR215, MIR328, MIR449A, MKI67, MLH1, MME, MMP1, MMP12, MMP2, MMP3, MMP7, MMP9,
MSH2, MSH6, MT-ND3, MT-ND5, MTA1, MTHFR, MTNR1B, MTOR, MUC1, MUC4, MX1, MYB, MYC, NCAM1, NCOA2, NEGR1, NEU4, NFKB1, NGF, NKAPL, NLGN1, NOD2, NOS3, NOTCH1, NOTCH2,
NPC1, NQO1, NR3C1, NR3C2, NRG1, NSD2, NSUN2, NTRK2, ODC1, OGG1, OPCML, OSBPL9, OXTR, P2RX7, PAK1, PAK4, PARS2, PAX3, PAX7, PAX8, PCNA, PDCD1, PDCD1LG2, PDCD4, PDE8B,
PDF, PDGFB, PDGFRA, PDIA6, PEG10, PHF1, PIK3CA, PIM1, PIN1, PITX2, PLAU, PLAUR, PLCB1, PLCB4, PLG, PLSCR1, PMP22, POMGNT1, POU2F1, POU4F1, POU5F1, PPARD, PPARG, PPARGC1A, PRKAA1,
PRKD2, PRKN, PRNP, PRPH2, PSEN1, PTCH1, PTGER2, PTGS2, PTK2, PTX3, PYGM, PYY, RAC1, RALBP1, RASSF1, RB1, RBBP4, RBP4, REG4, REPS2, RET, RETN, RETNLB, RHD, RHOC,
ROCK1, ROCK2, ROM1, ROS1, RPA1, RPA2, RPS19BP1, RUNX1, RXRA, S100A1, S100A2, S100A4, S100B, SALL4, SAP30, SAP30L, SCN5A, SDHB, SERPINB5, SERPINE1, SETX, SFN, SH2B1, SHF, SIGMAR1,
SIRT1, SIRT3, SLC1A2, SLC1A3, SLC26A4, SLC2A1, SLC31A1, SLC6A3, SLC6A4, SLCO1B3, SLIT1, SLIT2, SMARCB1, SMN1, SNAI1, SNCA, SNCG, SOCS3, SOD1, SOST, SP1, SP3, SPHK1, SPTBN2, SRC,
SRF, SS18, SSTR2, STAT3, STXBP1, SULF2, TACR1, TAOK1, TAX1BP3, TEK, TF, TFE3, TGFB1, TGFBR1, TGFBR2, THBS1, TLR2, TLR7, TMEM18, TMPRSS2, TMPRSS6, TNC, TNF, TNFRSF13C, TOMM40,
TP53, TP63, TPH2, TPO, TRA, TRB, TREX2, TRPC6, TRPM8, TTF1, TTR, TUBB2A, TWIST1, TWNK, TYMS, UBE2C, UGT1A1, UGT2B7, UHMK1, USF1, VAV3, VDR, VEGFA, VEGFC, VEGFD,
VMP1, VPS29, VPS35, WAS, WDR11, WHRN, XRCC1, XRCC3, XRCC4, YAP1, YBX1, YBX2, YWHAZ, ZAP70, ZHX2, ZNF804A
